Organism: Bos taurus
Source: Gene Ontology annotations
Aspect: molecular function
Evidence codes: NAS non-traceable author statement

Genes annotated directly (1):
- IL12RB2 (interleukin 12 receptor subunit beta 2): enables, NAS PMID:11777529

Further genes annotated to more specific terms (1):
IL12B

GO term: interleukin-12 binding
Binding to interleukin-12.
Identifier: GO:0019972
Synonyms: IL-12 binding
Parent terms: is a cytokine binding
Child terms with annotated genes: interleukin-12 alpha subunit binding (1)
